Centruroides sculpturatus: curated Gene Ontology annotations
Source: UniProt-GOA
Evidence codes: EXP inferred from experiment; ISS sequence or structural similarity

extracellular region (cellular component, GO:0005576)
- Q86QU4 (Potassium channel toxin gamma-KTx 4.9): located in, ISS
- P0DRC6 (Toxin NaTx-13): located in, EXP PMID:34357973
- Q86QU5 (Potassium channel toxin gamma-KTx 3.3): located in, ISS
- P01492 (Toxin CsEv1): located in, EXP PMID:4460885
- Q86QU2 (Potassium channel toxin gamma-KTx 5.1): located in, ISS
- P59940 (Potassium channel toxin gamma-KTx 4.12): located in, EXP PMID:12076661
- C0HMA9 (Beta-toxin NaTx36): located in, EXP PMID:34357973
- Q86QU3 (Potassium channel toxin gamma-KTx 4.10): located in, ISS
- Q86QU6 (Potassium channel toxin gamma-KTx 1.4): located in, ISS
- P0DRC5 (Toxin NaTx-4): located in, EXP PMID:34357973
- P0DRC7 (Toxin NaTx-22): located in, EXP PMID:34357973
- P46066 (Alpha-toxin CsE5): located in, EXP PMID:1926166
